Organism: Homo sapiens
Source: Enrichr library GWAS Catalog 2025
Set type: genes mapped to variants associated with a trait
Resource: https://www.ebi.ac.uk/gwas

Genes (10):
BRWD1, CDH2, FBLN1, GPM6A, INTS7, LRRC4C, SAXO6, SGO1, SLITRK1, WSCD2

Gene set: TEMPERAMENT (BIPOLAR DISORDER)
